# Cutaneous T-cell lymphoma

Organism: Homo sapiens
Source: Enrichr library Rare Diseases GeneRIF Gene Lists
Set type: genes associated with a disease
Resource: https://www.ncbi.nlm.nih.gov/gene/about-generif

Genes (105):
MUC1 JAK3 TOX HLA-G CDKN2B PDCD1 MIR21 TGFB1 PLCG1 TP63 CCL11 ABCB1 MIR181A1 CCR4 DPP4 IL17A TNFRSF8 TRG TRA CCR10 CBL ALK BCL7A TSLP TRB
NPM1 TP53 NFKB1 BCL2 RARA IL22 IL13 MIA2 HDAC6 STAT5B IL31RA CCL17 PTEN IRF4 BLK JAK1 LGALS1 KRAS SELPLG CTLA4 MIR155 STAT5A CCL26 FASLG IL32
CXCR4 MYC CCR7 BCL11B CD4 IL17F IL15 CD164 CXCL13 CTAGE1 PTPN6 CFLAR FAS IL21 MS4A1 SATB1 POSTN TWIST1 CLU NCR1 KIR3DL2 CCL20 IL7 STAT3 MIR150
NAV3 CDKN1A TNFAIP3 DOCK8 MIR214 CCR6 MMP9 NOTCH1 VEGFA CCR3 IL10 AKT1 IL16 IL31 EPHA4 CCL27 IL2 TNF HDAC1 TNFSF10 PLS3 MIR34A EDN1 IL2RA MMP2
SAMHD1 CDKN2A FOXP3 IL6 DUSP22
